Organism: Homo sapiens
Source: ChEA3 tissue library, urinary
Content: genes co-expressed with the factor in samples of this tissue

Co-expressed genes (300):
PKP4, GKAP1, BEND5, SEC62, BEGAIN, ZNF653, ZSWIM5, NR2E1, ZNF384, ELFN1, CNOT3, IFT172, GABRA2, HOXB8, USP19, HOXD8, ACADL, ASS1P2, RAB6D, PPARGC1A, NT5M, THRA, RP1-101G11.2, SEC63P1, RP4-740C4.5,
RP11-512F24.1, NTRK1, ZNF362, CDC42P6, PRKAR1AP1, ST3GAL3, SSX5, RP4-682C21.2, ADRA2B, HSP90AA5P, SLC25A4, DRC5, RP11-673E1.3, FAM133DP, TFAP2B, DIPK1C, ZEB2P1, CR1L, CTD-2026G22.1, RP11-457K10.2, RUNDC3B, SLITRK3, AC011242.5, SSX7, SF1,
HDAC5, RP11-548K12.1, POLR2MP1, HSP90AB3P, RP4-592A1.2, ZFP91-CNTF, AKR1B10P2, RPL7P11, PRUNE1, SERBP1P3, HNRNPA3P6, PCIF1, RP11-834C11.12, MBD6, RPL5P8, RP11-440K22.1, AC016712.2, PDIA3P1, RP11-488L18.3, RP11-641C17.1, USP9YP21, CASR, SP5, YWHAEP5, SOSTDC1,
UBTF, C2CD2L, MTCO1P53, SPATA2P1, ETFDH, KAT5, CYCSP52, MAGOH, IDH2, NACA3P, AP2A2, C10orf53, THAP12P9, RNF44, FOLH1, RP11-548K23.11, NSRP1P1, PTMAP8, SC22CB-1E7.1, RPL4P4, FAM81A, CTD-2313D3.1, GPHN, RP11-480I12.2, HNRNPA3P1,
RANP4, AC009413.2, CYLC2, HNRNPA3P15, OR7E162P, SLC31A1P1, KRT8P24, RP11-1109M24.14, PDCD6IPP1, FAM180B, CBX3P4, AC007238.1, LETM1P2, AC125238.2, IL5RA, RP11-386I14.2, AC009487.6, RP11-85G20.2, EIF2S2P4, RP11-472B18.1, C10orf71, PSMD8P1, RP11-325P15.2, PDE1A, RP1-241P17.4,
COX20P2, MEIOSIN, RP11-344P13.3, ZNF833P, GOT2P2, UBA52P6, RP11-409C19.2, COX6CP10, COX5BP1, AC092573.2, RP11-52I18.1, RAC1P2, RP1-91J24.1, CNNM3, OR7A17, BTBD10P1, HMGN2P22, ATP5F1BP1, NDUFB9P2, RPL4P3, SLC25A5P8, AC012066.1, TECRP2, H4C12, RP11-229A12.2,
CYP2D7, MTFR1L, CHCHD3P3, UBE2D3P2, CUL3, COX6CP16, DRC4, PSMC1P8, GOLM2P1, KCNA4, GAPDHP51, EEF1A1P12, RP1-146I3.1, HNRNPA3P2, KB-1205A7.1, SLC25A12, SCB-64M4.1, ZNF414, RP11-829H16.2, MTCO1P21, FRG1, RP3-417G15.1, RP11-54I5.1, KLHL32, SNAP23P1,
RP11-481K9.4, PTGES3P1, HNRNPKP1, RPL7AP66, HS6ST1P1, RP11-157L3.11, AC111200.7, POTEKP, RPS20P35, PA2G4P2, CTC-448F2.3, RPS17P2, NPM1P49, AC007899.3, RP11-524L6.2, RP6-29D12.3, AC079305.5, RP11-296A18.5, FABP3P2, RP11-804H8.5, ALDOAP2, RPSAP11, AC099535.4, HMGB1P12, HSPA1L,
NUDT4B, NUDT4P2, HNRNPA1P46, RP3-393P12.1, RP11-137N23.1, PGK1P2, CHCHD3P1, UROC1, GLOD5, RP3-437C15.1, HMGB3P31, EMBP1, RP11-286H14.4, ZNF821, EXOC5P1, RP11-123M21.2, RPL5P29, RP11-51O6.1, RP11-134F2.8, RPLP1P11, RP11-490K7.1, EIF3LP2, MRPL2P1, MTRNR2L13, RP11-467L13.4,
HSP90AA6P, IVNS1ABP, RP11-166J22.1, AC010095.6, HOXD3, NUTF2P6, RP3-507I15.1, SERBP1P6, ATN1, APOO, COX11P1, SUCLA2P3, CHCHD4P4, ST13P18, AC104651.2, RP5-837J1.1, GPX6, AC092569.2, ATP5F1AP7, RP1-136J15.5, RP11-514O12.4, NUCKS1P1, RP11-438L7.3, AC009502.1, VDAC1P2,
RPL24P4, ATXN7L2, RP13-75G22.1, WNK4, PGAM1P2, ACTG1P17, RPL29P24, RP11-204K16.1, RPL36AP21, DAZAP2P1, RP11-389O22.4, HMGB1P30, PTMAP2, RCVRN, OSBPL9, AFG3L2P1, RPL34P33, RP11-305L7.5, EIF3EP1, HNRNPA3P16, RP11-168J18.6, KRT26, NPM1P43, RPS4XP6, ARL6IP1P1,
THAP12P6, RP11-265B8.5, RP13-347D8.1, RP1-130L23.1, ATP6V1E1P1, VTI1BP1, RP11-538P18.1, RPL17P20, RP11-488L18.1, ELL2P1, RP11-92C4.4, RP11-543B16.2, PHOX2A, RP11-438O11.1, UBBP4, RP11-434I12.5, RPL17P51, PAICSP2, AC092638.2, RPS15AP9, XXBAC-B444P24.10, GRID1, RPS4XP3, RPS8P3, PNKDP1

Transcription factor: NFYC (nuclear transcription factor Y subunit gamma)
